Set: MP_UROLITHIASIS
Species: Mus musculus
Database: MSigDB 2026.2.Mm, Mammalian Phenotype Ontology
Description: presence of calculi in any part of the urinary system
Exact source: MP:0005360

Members (27):
Slc3a1 Caskin1 Slc26a1 Slc26a6 Grhpr Dennd2c Sptb Ahr Meis3 Chrna3 Uox Agxt Slc7a9 Arih2 Umod Mocos Plppr5 Otc Cav1 Atp6v0a4 H2-Q10 Slc2a9 Mocs2 Cwc22 Afdn
Proser2 Aprt
